Organism: Homo sapiens
Source: Enrichr library PFOCR Pathways 2023
Set type: genes read from a pathway figure of a published paper
Resource: https://pfocr.wikipathways.org/

Genes (10):
NDEL1, DCX, RHOA, CDK5R2, PTK2, CFL1, CDK5, CDK5R1, LIMK1, CDKN1B

Set: PMC3593794 F6
Study: PMC3593794
